GO term: ceramide transfer activity
Species: Saccharomyces cerevisiae S288C
Database: Gene Ontology annotations
Description: Removes a ceramide from a membrane or a monolayer lipid particle, transports it through the aqueous phase while protected in a hydrophobic pocket, and brings it to an acceptor membrane or lipid particle.
Identifier: GO:0120017
Synonyms: ceramide carrier activity
Parent terms: is a sphingolipid transfer activity
Aspect: molecular function
Evidence codes: IBA biological aspect of ancestor

Genes annotated directly (2):
- BOI1 (Boi1p): enables, IBA
- BOI2 (Boi2p): enables, IBA
